Organism: Mus musculus
Source: miEAA, GO Annotations indirect mature

microRNAs (1):
mmu-miR-190a-5p

microRNA set: histone H3-K14 acetyltransferase complex (GO:0036409)
